# PMC6547541-13059 2019 1713 MOESM2 ESM.xlsx-Eig DN-Unnamed 47

Organism: Homo sapiens
Source: Enrichr library Rummagene signatures
Set type: gene sets mined from supplementary tables of open-access papers
Resource: https://rummagene.com/

Labelled down (74):
NET1, MICALL1, ZNF598, SERPINB1, OSMR, TRPM4, PACS1, SERPINA3, NFE2L3, TMPRSS2, SMARCD1, SLC22A23, RBPJ, RIPK3, TPD52L1, RAF1, TMEM102, OCLN, OASL, VWA2, UBE2U, ODAM, TPST2, SP100, SMAD1,
PROX1, PRR15, SAMHD1, KLF4, SIPA1, NME1-NME2, RHOD, MICA, JUN, SPATA13, UBA7, TTC7A, LYN, SMAD6, NME2, TARBP2, ITGB6, SEMA4G, NFATC1, PPARD, MICB, SRPK1, POLD4, PLBD1, TRAF7,
SLC25A37, TJP1, PRDM16, SLC9A1, VTN, PLA2G1B, NME2P1, WDR77, TK1, RELB, MUC1, SECTM1, SGSH, ONECUT1, TCIRG1, PSMB10, RTN4R, SNX33, SPTBN5, TLR3, UGT1A6, RAB27B, SKA3, WWC1

Study: PMC6547541
